Organism: Homo sapiens
Source: Harmonizome dataset DISEASES Text-mining Gene-Disease Association Evidence Scores
Set type: disease
Association: gene-disease associations from automated text-mining of biomedical literature
Measurement: association by text-mining

Genes (1236):
WT1, IL2, VHL, MTOR, TFE3, CA9, IFNA1, FLCN, PRCC, FH, LATS1, KRT7, SLC49A4, VEGFA, ZNF135, PAX2, PDPN, TP53, IGF2, HIF1A, SRMS, AMACR, TFEB, PAX8, CDH6,
PBRM1, KLF10, CCN3, CDH16, MET, IFNA2, TSC2, MECOM, ELOC, CUL2, CDH1, CD34, TPX2, ELOB, WTAP, NCAM1, AKT1, CD4, CCN1, RNF139, SETD2, EGFR, EPAS1, FLT1, JADE1,
CCN2, HLA-A, CSF2, CRP, FHIT, CCND1, PTEN, TPBG, PCNA, B3GAT1, ENO2, FGF2, ABCB1, IL6, MLANA, CD70, NR5A1, EGR1, TNFSF10, KRT20, RASSF1, CITED1, CCN5, CDKN1C, SDHB,
ALPP, ALPG, HLA-B, ALPL, DIS3L2, ASPSCR1, HLA-C, ARPP21, RBX1, TNF, SMUG1, NPHS1, EWSR1, TGFB1, ZHX2, BIRC5, PAX6, EGLN3, CTNNB1, HBA1, MIR210, CD44, MITF, HBA2, PRKN,
FNIP1, CD6, CALB2, FLT3, MMP2, WT1-AS, S100A1, KDR, ERBB2, IGF1R, IL21, HAVCR1, LRCH4, PDGFRB, PTHLH, KDM5C, CLDN8, IFNA10, TYMP, SMARCB1, STAT3, PLIN2, SYP, POU6F2, REN,
PVALB, MMP9, IL4, KANK1, FNIP2, SLC2A1, CD83, BAX, YIPF2, CCN6, PRDM2, SDHC, CCN4, CA12, MUC1, CTLA4, FN1, HRAS, NNMT, COL18A1, CASP3, NKX2-1, CD80, FOXP3, B2M,
SCHIP1, FASLG, IFNA21, CDKN1A, SYNPO, GPC3, ICAM1, ALB, SFRP1, SRC, CD68, MSLN, KDM6A, AQP1, SDHD, AFP, EIF4EBP1, TCF21, FSHB, IFNA17, SYCN, FUT4, BASP1, HDAC9, KRT5,
PRAME, RET, IGF1, GSTA1, MPPED2, MIR21, BAP1, GSTA3, GSTA2, GSTA4, SPAG4, CDH2, CLDN7, ESR1, SIX2, NPHS2, LCK, SDHA, LRRC2, PTER, PHLDA2, KRT8, CAT, KANK4, EZH2,
MAP1LC3C, GSTP1, HEPACAM, PTGS2, TG, MDK, TSC1, H3-7, MKI67, PDGFA, CDKN1B, MAGEA9B, CASP8, MAGEA9, H3-3B, H3-3A, CHGA, BCL2L1, HNF4A, UPK3A, ROS1, CD86, NAP1L4, EGLN2, NDRG2,
VIM, IGFBP3, INHA, NONO, CXCL12, CDCP1, F8, MAGEA6, SRY, PITX1, HLA-G, GJB1, ANXA2, ABHD14A, PAGE2B, TERT, MDM2, TGFBR2, NUMBL, NAPSA, CXXC4, MYCN, TAP1, FOLH1, HIVEP3,
FGF1, ZSCAN26, PGR, ZNF77, PHLDA1, FLI1, NR0B1, VCL, CDKN2A, PDGFRA, ZNF410, EGR4, PTPRG, BCL2, CXCR3, SPINT2, LLGL1, PKM, PTH, CXCR4, C4orf46, CLTC, MT1G, TFCP2L1, KLLN,
VEGFC, HGF, CIAO1, IL1B, THBS1, AMMECR1L, KANK3, TMEM213, CORO6, ACOT6, INO80D, ZNF600, RPS6KB1, GAPDH, SIGLEC7, CASP9, FBXO47, ALK, SLC17A5, POLR2A, CD2AP, RPTOR, ABCG2, FTL, ZKSCAN7,
PTPRO, FER, CD99, TOP1, FAXDC2, IL2RA, CAV1, KIT, SLC67A1, RNF112, LAP3, ANPEP, LRRC3B, JUN, DNTT, PRF1, MIR10B, LBX1, STK10, STAT1, STIM1, FABP7, SOSTDC1, ZNF219, FTH1,
CCNB1, PLAU, SMARCA2, CAVIN4, AR, PTGER4, TIMP1, MGP, RCC2, DDX23, RPLP0, KISS1, LHX1, CTSK, ZEB2, GNG4, ZFP3, IFNAR2, TMSB4XP8, CDH11, CUL1, CD69, SPP1, WNT1, MVP,
LOX, NOTCH1, LDHA, MSH2, DICER1, HNF1B, ANXA4, ZNF302, ZNF599, ZNF30, DCLRE1B, ZNF181, ACTB, ACTG1, CTCF, EPHA2, SKP2, MAP1LC3B, BNIP3, METTL14, GSTM1, TBC1D10C, VBP1, WTIP, PIDD1,
CDK4, VDR, ELOA, YIPF1, CDK2, HTN3, NNAT, KLF8, GGT1, MIB1, ITGAM, RAP1GAP, SECTM1, GPANK1, GATA5, CD82, TIMP3, ZNF224, FLT4, PRRG4, TRAF3, DLL4, KRAS, EFHD1, MLH1,
HIF1AN, LGALS3, GSTT4, GSTT1, MYOG, LIMCH1, KANK2, IL36RN, ATP6V1G3, KRT34, CACYBP, RALYL, LMAN2, BSG, RGS5, JAK1, TNS1, MMP7, FAM107A, GSN, YIPF4, MCAM, FADS1, ABCC3, IGF2-AS,
MB, ANXA5, METTL3, KISS1R, IL15, MAGEA3, ARID1A, TYMS, ZNF35, CXCL14, CRABP2, DKK3, FZR1, KAAG1, ESM1, RNF185, EPOR, GAL3ST1, ELAVL1, FSCN1, APAF1, EGR2, CADM4, KLHL35, ZNF174,
FOS, PODXL, FZD10, IFNB1, AXL, CXCL9, ITPR2, STC2, ADPGK, ZNF419, S100A4, ETV6, SOX9, MSH6, CD9, PMS2, ILK, CALCA, SSX2, DAPK1, CXCL8, DNMT1, KLK3, CD276, LGALS1,
RICTOR, IL7, KHK, CD247, CSF1R, DKK4, CMTM8, L1CAM, THRB, EN2, TMC5, SEMA5B, TNS3, POFUT4, FOXD2, UBE2QL1, SHH, CD40, TIMP2, CD27, MIR145, TTYH2, PXN, TXLNA, INS,
DLEC1, AREG, LUC7L3, TMED6, SSH3, SAA1, ZBTB7C, SOD2, IFNA8, VCAM1, PCDHG@, GATA3, BLCAP, POMC, RELA, ZNF773, ACTL8, RHEBL1, NRAS, RPS9, BAALC, MYOD1, PDCD4, UMOD, DIRC1,
UQCR11, FSHR, TGM2, PRTN3, CXCL16, HACE1, THBD, KRT19, RNASEH2A, GSTM2, PMEL, FGFR1, VASH1, IVNS1ABP, HSP90AA1, PNCK, EIPR1, STK11, SETD3, NPM1, MIR192, ALOX12, MXI1, GLI1, SLC35G2,
DNAJB8, PPIA, FSCN3, CXCL10, F3, DUSP9, HP, PROM1, MICA, SIX1, ANKRD11, IFNL1, CACNG7, MAD2L2, ORAI3, TYRO3, HPR, EIF4E, NCR1, BMP7, TRIM22, POLR1H, XIAP, LUZP2, CYP1A1,
CCDC8, CCND3, NKX1-1, PSMB11, LEF1, NKIRAS1, NDUFS7, HSPA4, ANTXR1, DKK2, LIPI, PTN, DDX1, AGO2, TMEM74, KCNQ1, TIPARP, FSCN2, ATP1B3, CD24, NUP54, IL26, SMARCA4, VWF, ENO1,
SSH2, SLFN5, SPINK7, IL10, HPGDS, IL13, MEOX2, GSS, SFRP2, ACP3, MCM8, ANGPT1, ETNPPL, RBMS1, SPARC, LRIG1, BPHL, SSX2B, TRIM8, IL4R, PDGFB, SULF2, KMT2B, ZSCAN18, GBP4,
ACTN4, AMH, MAP2K1, LAMA4, ANGPT2, BKGD, PARD3, MYH11, SERPINE1, ITGA2, KRT18, CIAPIN1, FGF5, RXRA, FADD, CD79A, NUCLEOLIN, SKP1, AMER1, TRIM9, TNC, APP, SYNGR3, ORC2, EBNA1BP2,
ACE, SALL2, HPRT1, TBC1D8, RARB, ADAMTS1, FUBP3, GZMB, CIBAR1, JAK3, HOXA5, CXCL5, ORAI1, PLG, TEAD3, TMSB4X, CLUH, NTRK3, MSL2, UBE2S, MYC, IGHV3-30, KCNK15, NOX4, THY1,
FZD1, REL, CCR7, PCDH8, CMTM3, FCGR1A, ZNF346, LEFTY1, MAL2, FZD7, HSP90B1, PPARG, U2AF2, PEBP1, SELE, MMP1, PCDHGC3, PKMYT1, RNF167, MYCL, HPN, RB1, MIR184, SMAD4, ZHX1,
SOX12, TFEC, CD33, NME1-NME2, CBY1, LYPD1, PER2, SLCO5A1, CORO1B, DROSHA, GJA1, ANAPC2, MIR215, SFN, CT83, DNAJC12, SULF1, DEFB1, RUNX1T1, ANG, BTBD2, MAPRE3, CD151, SYT6, IL1A,
ERAS, ADGRB1, MIR221, PRM3, BCL2L11, TEX15, KLK1, SEMA6A, NDUFA13, PPWD1, ANXA3, CA2, PHTF1, RPS6, HMBS, TRMT1, MLLT6, NETO2, OVOL1, ESAM, MAPK14, MAF1, FBN2, ENG, XAF1,
CDX2, AHR, RPL10, CP, SST, CD59, KHDRBS2, WNT11, GPX7, MIR17, CYP3A4, ICAM2, YBX3, SPOP, CTR9, E2F3, CCNA2, NFX1, SALL1, NFKBIA, EDN2, PAX3, TMEM176B, PSMD7, ZEB1,
GREM1, KLRK1, TNFRSF10B, FZD8, UNC5C, ANKRD17, THRAP3, POR, ZNF3, TGM1, LRRC15, SEMG1, TYR, PPIG, OR5AC2, PPAT, CHMP1A, FZD2, RBM6, NF1, TBP, EPHB1, TF, FGF19, TK1,
FBXW7, MTDH, CXCL11, LAMP3, EGR3, SNX16, PTCH1, PAQR3, MIR93, DLK1, PACRG, ERBB4, EPCAM, ANGPTL4, CDC73, PRRC2A, PARD6B, CLU, FBXL20, FZD5, TRAF1, F2, TRAC, CLDN1, GEMIN4,
CD58, KIRREL1, FKBP1A, PER3, MT1E, WIF1, PRDX3, CDH5, BMP4, GOT2, GDNF, NME2, AQP2, NFAT5, TBPL1, NAB1, CRYZ, KEAP1, PGF, TNFRSF10C, BAIAP3, NMUR1, UBE2H, KRT14, CYS1,
CACNA1E, EIF2AK3, RAB35, BMI1, WNT5A, FYN, MPV17, WWOX, GPNMB, TSPAN7, CPM, SCGN, DIABLO, PLAAT4, SRSF1, LHX9, MGAT3, NR3C2, CRYAB, GAS6, NPTXR, CYP2D7, CASP6, ASS1, TPM4,
TUBB, ETV2, PTPRC, CTSD, ITGA4, PIGF, AGTR1, EGF, CXCR2, CDAN1, GABARAP, TIPIN, TICAM2, SS18, NUTM2B, GAB2, PLD1, MAF, CMAS, PI3, GALE, NES, MN1, CTNNA1, TPM3,
YWHAE, CALD1, TPD52L2, CKM, MST1, PSMD14, EML4, BNC1, C1orf174, ITPKA, RPE65, MEOX1, PDCD5, HMGA2, PGRMC1, HES5, SLC34A2, PPP3CB, KLHL21, CTTN, ASCL2, AKT2, ZFP42, MACC1, SEPTIN5,
CD177, RAB36, PPP2R1B, RSPH14, PPP2R1A, CA6, TPD52L1, SLC5A7, PPP5C, PPP2CB, PPP6C, PPP1CB, PPP3CC, PPP1CC, PPP3CA, PPEF1, C1QBP, ETF1, LZTS1, PRM1, EPB41L1, ARID2, WDR20, NECTIN1, SHARPIN,
PPP1CA, BCR, SLC16A1, TGFB3, ANGPT4, PPP4C, PPP2CA, HPD, THBS4, FZD3, GNAZ, BAMBI, CLDN6, KMT2A, MAML1, SYDE1, PRDM16, HNRNPUL1, P2RX5, OIP5, GOLGA4, CYP2D6, OXA1L, CHD2, DOK4,
PNN, TGFB2, BAZ1A, SCUBE3, HORMAD1, PLIN3, HDLBP, EPRS1, CD74, SYNJ2BP, CD1C, COBL, DLG2, ITGB1, SLC25A1, CDH4, SALL4, CERT1, PSMB10, IFNA6, ANKS1B, EBAG9, ZNF10, SLFN12, CXADR,
POLR2G, SERPINB7, CRYBA4, GAGE1, SNX27, BIRC7, ABCC1, E2F1, CCR4, GATM, MAP3K20, WASF2, FXYD5, MEF2D, CLEC2A, TTC21A, FXYD2, MAGED4B, MAGED4, HMGN5, CISH, CDH9, SRXN1, MSI1, TXN,
RAB37, DCC, PROM2, RASSF5, RPRM, TXNDC5, DNM2, UNC5D, DMRT2, APEH, IFNAR1, DPYD, MCM2, HAS3, FGFR2, PTBP2, HEY1, TIAM1, ITGB2, INSR, CAP1, MYF6, OCRL, POLI, RCC1,
ACAT1, UBIAD1, BHMT, PTPA, MIRLET7C, GFAP, ALDH1A2, CSF3R, SEPTIN2, MCM7, ZNF629, ZNF569, ZNF763, ZNF501, VAMP2, PIGA, POU4F2, FCGRT, SLC6A6, ELF3, ZNF44, GATA4, RARA, MON1A, SCEL,
IKBKG, MIRLET7B, BCL6B, ZFPM2, MYEF2, CALB1, CUL3, SDHAF2, CRYBB2, PCDH11Y, IRX5, MTPAP, AKR1B10, RENBP, BRAF, TCERG1L, HAS2, SLC2A9, TXNRD2, PAX7, RHEB, GAS2, KRT4, PAWR, CUBN,
TBX18, AURKAIP1, PCDH11X, KIF1B, ST20, UBN1, PTP4A2, ZNF274, F8A1, F8A2, TBL2, LGALS4, PCDHGA10, BCLAF1, ZNF436, S1PR2, PKLR, DGKB, CNTNAP2, MIR222, ZC3H13, NSF, MEF2C, NTRK2, CNN1,
MYF5, HDAC1, CDKN2C, DYNC1I2, KREMEN1, WFDC1, CDR2, BMP6, ITGA8, SPOCK1, GPC4, EYA1, BMPER, SLK, DEPDC1, RPL34, IBTK, PBX1, CCT5, PIGM, SGK1, GRB2, GPR39, RIN1, DIS3,
EDNRA, PHF12, RNF4, APOC1, ELP4, NUF2, FBXO5, IRX6, SLC27A2, KITLG, IRX1, TRIM33, BDNF, KIF20A, TLE4, ZNF222, RARRES1, HBB, CST3, AQP3, FAT4, SNX9, MMP10, HBD, NAV1,
EMG1, MBTPS1, CCND2, CARS1, HDAC3, NGF, FBXL15, ELOVL2, RBPJ, WNT2, CCNA1, HAS1, AHRR, ERH, PML, IRX2, SRPK1, RRM1, WNT3A, LGR4, PIK3CA, CILK1, CDC25A, TESK1, NEGR1,
MUC4, HMX2, NQO1, BUB1B, TGFBI, GLIPR1, TH, DES, LRP2, MMP11, PRODH, PDE8A, NF2, CTNNBIP1, POU3F2, TBXT, MMP14, HCK, HGS, COXFA4, ABL2, DDX17, BATF2, PTPRK, PGPEP1,
GAGE12I, AKR1C3, CYP1B1, EDNRB, ATP5MC2, MUC6, TFAP2A, IRF1, AURKA, GRP, CLCNKB

Gene list: kidney cancer
A urinary system cancer that is located_in the kidney. (Human Disease Ontology, DOID_263)
